microRNA set: protein insertion into mitochondrial membrane
Species: Homo sapiens
Database: miEAA, miRPathDB GO Biological process mature

microRNAs (19):
- hsa-miR-125b-5p
- hsa-miR-200b-3p
- hsa-miR-34c-5p
- hsa-miR-214-3p
- hsa-miR-429
- hsa-miR-892b
- hsa-miR-141-3p
- hsa-miR-30a-3p
- hsa-miR-222-3p
- hsa-miR-378a-3p
- hsa-miR-148a-3p
- hsa-miR-21-5p
- hsa-miR-205-5p
- hsa-miR-30a-5p
- hsa-miR-33b-5p
- hsa-miR-193a-3p
- hsa-miR-30e-3p
- hsa-miR-200c-3p
- hsa-miR-34a-5p
